Organism: Homo sapiens
Source: Rat Genome Database disease ontology annotations
Evidence codes: IAGP association of genotype and phenotype

Genes annotated directly (2):
- HAAO (3-hydroxyanthranilate 3,4-dioxygenase): IAGP from OMIM; IAGP from ClinVar PMID:25741868; IAGP from ClinVar PMID:33942433
- NADSYN1 (NAD synthetase 1): IAGP from ClinVar PMID:31883644

Disease: Vertebral, Cardiac, Renal, and Limb Defects Syndrome 1
An autosomal recessive congenital malformation syndrome characterized by vertebral segmentation abnormalities, congenital cardiac defects, renal defects, and distal mild limb defects. (OMIM)
Identifier: DOID:9005044
Synonyms: 3-HYDROXYANTHRANILIC ACIDEMIA; congenital NAD deficiency disorder 1; HAAO-RELATED DISORDER; VCRL1
Parent terms: is a Vertebral, Cardiac, Renal, and Limb Defects Syndromes
